Regulator (lncRNA or gene): LOC646616
Species: Homo sapiens
Database: LncTarD

Positively regulated targets (2):
- CAMK2N2 (calcium/calmodulin dependent protein kinase II inhibitor 2): Essential hypertension, ceRNA(miR-637), cell invasion(+);cell proliferation(+); PMID 32392180
- WNT3 (Wnt family member 3): Essential hypertension, ceRNA(miR-637), cell invasion(+);cell proliferation(+); PMID 32392180
